Organism: Mus musculus
Source: Gene Ontology annotations
Aspect: molecular function
Evidence codes: IBA biological aspect of ancestor; IDA direct assay; IEA electronic annotation; ISO sequence orthology; ISS sequence or structural similarity

Genes annotated directly (6):
- Hnrnpa2b1 (heterogeneous nuclear ribonucleoprotein A2/B1): enables, ISS; IBA; ISO; IEA
- Pot1a (protection of telomeres 1A): enables, IDA PMID:17053789; IEA; ISS; ISO
- Pot1b (protection of telomeres 1B): enables, IDA PMID:17053789; IEA; ISO
- Rad50 (RAD50 double strand break repair protein): enables, IBA
- Rpa1 (replication protein A1): enables, IBA
- Stn1 (STN1, CST complex subunit): enables, IEA; ISS; ISO

Further genes annotated to more specific terms (7):
- Ctc1 (CTS telomere maintenance complex component 1)
- Hnrnpa1 (heterogeneous nuclear ribonucleoprotein A1)
- Nabp2 (nucleic acid binding protein 2)
- Rpa2 (replication protein A2)
- Terf1
- Terf2
- Terf2ip

GO term: single-stranded telomeric DNA binding
Binding to single-stranded telomere-associated DNA.
Identifier: GO:0043047
Synonyms: telomeric ssDNA binding
Parent terms: is a telomeric repeat DNA binding; is a sequence-specific single stranded DNA binding
Child terms with annotated genes: G-rich strand telomeric DNA binding (11)
